# histone H3K36 dimethyltransferase activity

Organism: Bos taurus
Source: Gene Ontology annotations
Aspect: molecular function
Evidence codes: IEA electronic annotation; ISS sequence or structural similarity

Catalysis of the reaction: L-lysyl36-[histone H3] + 2 S-adenosyl-L-methionine = 2 H+ + N6,N6-dimethyl-L-lysyl36-[histone H3] + 2 S-adenosyl-L-homocysteine. This reaction is the successive addition of two methyl groups to the lysine residue at position 36 of histone H3, producing histone H3K36me2.

Genes annotated directly (3):
- NSD1 (nuclear receptor binding SET domain protein 1): enables, IEA
- NSD2 (nuclear receptor binding SET domain protein 2): enables, IEA
- SETMAR (SET domain without mariner transposase fusion): enables, IEA; ISS

Identifier: GO:0140954
Synonyms: histone H3K36 dimethylase activity; histone H3K36 mono/dimethylase activity; histone lysine N-dimethyltransferase activity (H3-K36 specific)
Parent terms: is a histone H3K36 methyltransferase activity
